GO term: D5 dopamine receptor binding
Species: Canis lupus familiaris
Database: Gene Ontology annotations
Description: Binding to a D5 dopamine receptor.
Identifier: GO:0031752
Synonyms: D1B dopamine receptor binding
Parent terms: is a dopamine receptor binding
Aspect: molecular function
Evidence codes: IBA biological aspect of ancestor; IEA electronic annotation

Genes annotated directly (2):
- GNA12 (G protein subunit alpha 12): enables, IBA; IEA
- GNA13 (G protein subunit alpha 13): enables, IBA; IEA
